autosomal recessive cutis laxa type IA
Homo sapiens, Alliance of Genome Resources disease annotations

An autosomal recessive cutis laxa type I that has material basis in homozygous or compound heterozygous mutation in the FBLN5 gene on chromosome 14q32.

Identifier: DOID:0070135
Synonyms: ARCL1; ARCL1A; autosomal recessive cutis laxa type 1A
Parent terms: is a autosomal recessive cutis laxa type I
Evidence codes: IAGP association of genotype and phenotype

Associated genes (1):
- FBLN5 (fibulin 5): implicated, IAGP
